KEAP1
Homo sapiens, miEAA, miRTarBase mature

microRNAs (7):
hsa-miR-141-3p hsa-miR-141-5p hsa-miR-200a-3p hsa-miR-26b-5p hsa-miR-29a-3p hsa-miR-7-5p hsa-miR-92b-3p
